Gene set: sigma
Organism: Homo sapiens
Source: Harmonizome dataset GeneRIF Biological Term Annotations
Set type: biological term
Association: gene-biological term associations from literature-supported statements describing functions of genes
Measurement: association by literature curation

Genes (23):
- YWHAE (tyrosine 3-monooxygenase/tryptophan 5-monooxygenase activation protein epsilon)
- CAV1 (caveolin 1)
- HSPB2 (heat shock protein family B (small) member 2)
- TP53 (tumor protein p53)
- ITPR3 (inositol 1,4,5-trisphosphate receptor type 3)
- EGFR (epidermal growth factor receptor)
- YWHAB (tyrosine 3-monooxygenase/tryptophan 5-monooxygenase activation protein beta)
- TRPM3 (transient receptor potential cation channel subfamily M member 3)
- PGR (progesterone receptor)
- ESR1 (estrogen receptor 1)
- TRIM25 (tripartite motif containing 25)
- SFN (stratifin)
- TRPC5 (transient receptor potential cation channel subfamily C member 5)
- CAGE1 (cancer antigen 1)
- PTPRS (protein tyrosine phosphatase receptor type S)
- KIDINS220 (kinase D interacting substrate 220)
- CDKN1A (cyclin dependent kinase inhibitor 1A)
- SIGMAR1 (sigma receptor chaperone 1)
- TP63 (tumor protein p63)
- YWHAZ (tyrosine 3-monooxygenase/tryptophan 5-monooxygenase activation protein zeta)
- YWHAQ (tyrosine 3-monooxygenase/tryptophan 5-monooxygenase activation protein theta)
- YWHAG (tyrosine 3-monooxygenase/tryptophan 5-monooxygenase activation protein gamma)
- YWHAH (tyrosine 3-monooxygenase/tryptophan 5-monooxygenase activation protein eta)
